future brain neural fold
Mus musculus, Alliance of Genome Resources curated wild-type expression

Identifier: EMAPA:16090
Parent terms: is a neural fold; part of future brain
Child terms with annotated genes: future brain neural crest (34); future midbrain neural fold (30); future prosencephalon neural fold (28); future hindbrain neural fold (39)
Aspect: anatomical structure

Genes expressed here (107):
- Zic2 (zinc finger protein of the cerebellum 2): (TS13, immunohistochemistry) PMID:17490632
- Hmgb1 (high mobility group box 1): (TS13, RNA in situ) PMID:8180479
- Eftud2 (elongation factor Tu GTP binding domain containing 2): (TS11, RNA in situ) PMID:31276534
- Lztr1 (leucine-zipper-like transcriptional regulator, 1): (TS11, RNA in situ) PMID:14613977
- Axin2 (axin 2): (TS13, RNA in situ) PMID:33214242
- Sall4 (spalt like transcription factor 4): (TS13, immunohistochemistry) PMID:30401915
- Ifitm3 (interferon induced transmembrane protein 3): (TS12, immunohistochemistry) PMID:23639725; (TS13, immunohistochemistry) PMID:23639725
- Id1 (inhibitor of DNA binding 1, HLH protein): (TS13, RNA in situ) PMID:8922523
- Ablim1 (actin-binding LIM protein 1): (TS11, RNA in situ) PMID:20487527
- Dnajb6 (DnaJ heat shock protein family (Hsp40) member B6): (TS11, knock-in reporter) PMID:19777589
- Efna5 (ephrin A5): (TS13, RNA in situ) PMID:10781950
- Nrp2 (neuropilin 2): (TS12, RNA in situ) PMID:17443771
- Vangl2 (VANGL planar cell polarity 2): (TS11, RNA in situ) PMID:11431695
- Slc2a4 (solute carrier family 2 (facilitated glucose transporter), member 4): (TS13, immunohistochemistry) PMID:10965149
- Epo (erythropoietin): (TS12, immunohistochemistry)
- Brpf1 (bromodomain and PHD finger containing, 1): (TS13, knock-in reporter) PMID:24646517
- Uchl3 (ubiquitin carboxyl-terminal esterase L3 (ubiquitin thiolesterase)): (TS13, RNA in situ) PMID:10713173
- Palld (palladin, cytoskeletal associated protein): (TS13, RNA in situ) PMID:18924229
- Bmp5 (bone morphogenetic protein 5): (TS13, RNA in situ) PMID:9056639
- Med28 (mediator complex subunit 28): (TS12, RNA in situ) PMID:26445504
- Hesx1 (homeobox gene expressed in ES cells): (TS12, RNA in situ) PMID:15110720
- Htr2b (5-hydroxytryptamine (serotonin) receptor 2B): (TS13, immunohistochemistry) PMID:10978843
- Flrt3 (fibronectin leucine rich transmembrane protein 3): (TS13, RNA in situ) PMID:18448090
- Smarcb1 (SWI/SNF related BAF chromatin remodeling complex subunit B1): (TS12, RNA in situ) PMID:11095756
- Gpx4 (glutathione peroxidase 4): (TS13, RNA in situ) PMID:16458079; (TS12, RNA in situ) PMID:16684775
- Boc (BOC cell adhesion associated, oncogene regulated): (TS11, RNA in situ) PMID:11891987
- Foxa2 (forkhead box A2): (TS13, RNA in situ) PMID:11668681; (TS12, immunohistochemistry) PMID:9493826
- Tal1 (T cell acute lymphocytic leukemia 1): (TS13, immunohistochemistry) PMID:8118024
- Tenm3 (teneurin transmembrane protein 3): (TS11, RNA in situ) PMID:12915301
- Msx2 (msh homeobox 2): (TS13, RNA in situ) PMID:23425387
- Dmbx1 (diencephalon/mesencephalon homeobox 1): (TS11, RNA in situ) PMID:11744391
- Nsun7 (NOL1/NOP2/Sun domain family, member 7): (TS13, RNA in situ) PMID:23816522
- Nsun5 (NOL1/NOP2/Sun domain family, member 5): (TS13, RNA in situ) PMID:23816522
- Qki (quaking, KH domain containing RNA binding): (TS11, RNA in situ) PMID:8589716
- Pax6 (paired box 6): (TS13, RNA in situ) PMID:9096350; (TS13, RNA in situ) PMID:12888219
- Pkdcc (protein kinase domain containing, cytoplasmic): (TS11, RNA in situ) PMID:21553379
- Fat1 (FAT atypical cadherin 1): (TS11, RNA in situ) PMID:10741417
- Foxe3 (forkhead box E3): (TS13, RNA in situ) PMID:10890982
- Cd34 (CD34 antigen): (TS12, immunohistochemistry) PMID:7528578
- Rax (retina and anterior neural fold homeobox): (TS13, RNA in situ) PMID:9096350; (TS11, RNA in situ) PMID:9096350
- Six6 (sine oculis-related homeobox 6): (TS13, RNA in situ) PMID:10381579
- Gja1 (gap junction protein, alpha 1): (TS13, RNA in situ) PMID:14729836
- Tfap2a (transcription factor AP-2, alpha): (TS12, RNA in situ) PMID:8808408
- Ric8b (RIC8 guanine nucleotide exchange factor B): (TS13, knock-in reporter) PMID:32392211
- Trim71 (tripartite motif-containing 71): (TS13, RNA in situ) PMID:26057209
- Spint2 (serine protease inhibitor, Kunitz type 2): (TS11, knock-in reporter) PMID:19592578
- Id2 (inhibitor of DNA binding 2): (TS13, RNA in situ) PMID:8922523
- Lef1 (lymphoid enhancer binding factor 1): (TS13, RNA in situ) PMID:33214242
- Bmp2 (bone morphogenetic protein 2): (TS12, RNA in situ) PMID:19393343; (TS13, RNA in situ) PMID:7657163; 1 more
- Efna3 (ephrin A3): (TS11, RNA in situ) PMID:16466970
- Htr2a (5-hydroxytryptamine (serotonin) receptor 2A): (TS13, immunohistochemistry) PMID:10978843
- Pax3 (paired box 3): (TS13, RNA in situ) PMID:9200655; (TS13, RNA in situ) PMID:33214242; 1 more
- Dlg1 (discs large MAGUK scaffold protein 1): (TS13, knock-in reporter) PMID:11238884
- Six3 (sine oculis-related homeobox 3): (TS13, RNA in situ) PMID:9096350
- Ccna2 (cyclin A2): (TS11, knock-in reporter) PMID:10864467
- Vegfa (vascular endothelial growth factor A): (TS13, knock-in reporter) PMID:10433823
- Cnot1 (CCR4-NOT transcription complex, subunit 1): (TS13, RNA in situ) PMID:31006510
- Pitx2 (paired-like homeodomain transcription factor 2): (TS13, RNA in situ) PMID:24801048
- Fzd3 (frizzled class receptor 3): (TS13, RNA in situ) PMID:10559494
- Enah (ENAH actin regulator): (TS13, RNA in situ) PMID:10069337
- Tenm4 (teneurin transmembrane protein 4): (TS11, RNA in situ) PMID:12915301
- Hoxb5 (homeobox B5): (TS13, RNA in situ) PMID:2458220
- Zfp40 (zinc finger protein 40): (TS13, RNA in situ) PMID:8432396
- Nsun4 (NOL1/NOP2/Sun domain family, member 4): (TS13, RNA in situ) PMID:23816522
- Gpc4 (glypican 4): (TS13, RNA in situ) PMID:17107664
- Epha7 (Eph receptor A7): (TS11, RNA in situ) PMID:8806819
- Hira (histone cell cycle regulator): (TS13, RNA in situ) PMID:9063745
- Zfp503 (zinc finger protein 503): (TS13, RNA in situ) PMID:18351672
- Ovol2 (ovo like zinc finger 2): (TS13, knock-in reporter) PMID:16423343
- Tfap2c (transcription factor AP-2, gamma): (TS12, RNA in situ) PMID:8808408
- Pdgfra (platelet derived growth factor receptor, alpha polypeptide): (TS13, immunohistochemistry) PMID:14699583
- Selenop (selenoprotein P): (TS13, RNA in situ) PMID:18956332
- Nsun6 (NOL1/NOP2/Sun domain family member 6): (TS13, RNA in situ) PMID:23816522
- Zic3 (zinc finger protein of the cerebellum 3): (TS13, immunohistochemistry) PMID:17490632
- Id3 (inhibitor of DNA binding 3): (TS13, RNA in situ) PMID:8922523
- Tcf12 (transcription factor 12): (TS11, RNA in situ) PMID:15018808
- Amfr (autocrine motility factor receptor): (TS13, RNA in situ) PMID:18537943
- Gjc1 (gap junction protein, gamma 1): (TS12, RNA in situ) PMID:10381888
- Epor (erythropoietin receptor): (TS12, immunohistochemistry)
- Shisa2 (shisa family member 2): (TS12, RNA in situ) PMID:16773659; (TS11, RNA in situ) PMID:16773659; 1 more
- Tcof1 (treacle ribosome biogenesis factor 1): (TS13, RNA in situ) PMID:9158147; (TS12, RNA in situ) PMID:9158147
- Bmp4 (bone morphogenetic protein 4): (TS13, RNA in situ) PMID:19393343
- Ntn1 (netrin 1): (TS13, knock-in reporter) PMID:40578544
- Gtf2ird1 (general transcription factor II I repeat domain-containing 1): (TS13, knock-in reporter) PMID:17239664
- Dlx5 (distal-less homeobox 5): (TS12, RNA in situ) PMID:9763476; (TS13, RNA in situ) PMID:9763476
- Nsun2 (NOL1/NOP2/Sun domain family member 2): (TS13, RNA in situ) PMID:23816522
- Set (SET nuclear proto-oncogene): (TS13, RNA in situ) PMID:15703188
- Zbtb16 (zinc finger and BTB domain containing 16): (TS12, RNA in situ) PMID:7892256; (TS11, RNA in situ) PMID:7623123; 1 more
- Spry1 (sprouty RTK signaling antagonist 1): (TS13, RNA in situ) PMID:20459789; (TS12, RNA in situ) PMID:20459789
- Snrk (SNF related kinase): (TS12, RNA in situ) PMID:12234663
- Marcks (myristoylated alanine rich protein kinase C substrate): (TS13, immunohistochemistry) PMID:8922669
- Zfp157 (zinc finger protein 157): (TS13, knock-in reporter) PMID:23315963
- Foxb1 (forkhead box B1): (TS13, RNA in situ) PMID:9118797
- Olfm1 (olfactomedin 1): (TS11, RNA in situ) PMID:12385760
- Nsun3 (NOL1/NOP2/Sun domain family member 3): (TS13, RNA in situ) PMID:23816522
- Sall1 (spalt like transcription factor 1): (TS11, RNA in situ) PMID:14613977
- Lpar5 (lysophosphatidic acid receptor 5): (TS13, RNA in situ) PMID:18924241
- Pou3f1 (POU domain, class 3, transcription factor 1): (TS11, immunohistochemistry) PMID:8652411; (TS12, immunohistochemistry) PMID:8652411
- Smim14 (small integral membrane protein 14): (TS11, RNA in situ) PMID:21553379
- Nog (noggin): (TS12, RNA in situ) PMID:19393343
- Otx2 (orthodenticle homeobox 2): (TS13, RNA in situ) PMID:9096350; (TS13, RNA in situ) PMID:15759271; 1 more
- Bmp7 (bone morphogenetic protein 7): (TS12, RNA in situ) PMID:19393343
- Gpr161 (G protein-coupled receptor 161): (TS12, RNA in situ) PMID:18250320
- Lpar1 (lysophosphatidic acid receptor 1): (TS13, RNA in situ) PMID:18924241
- Fam181b (family with sequence similarity 181, member B): (TS11, RNA in situ) PMID:26407640
- Fgf8 (fibroblast growth factor 8): (TS13, RNA in situ) PMID:34601382
- Sox10 (SRY (sex determining region Y)-box 10): (TS13, knock-in reporter) PMID:11156606

Further genes annotated to more specific terms (47):
Adh7 Arid5b Ascl1 Cdh6 Chst15 Crabp1 Crabp2 Dmrt3 Efnb3 Ephb2 Ets1 Fgfr1 Flrt2 Foxd3 Frat1 Grk2 Hoxa1 Hsd17b12 Hsp90aa1 Irx3 Itga4 Jun Kctd11 Lfng Mab21l2
Mafb Msx1 Nab2 Nedd9 Notch1 Parm1 Pbx1 Pecam1 Sfn Skil Slit2 Snai1 Snai2 Sox1 Sox11 Sox12 Sox4 Sox9 Tsc22d1 Wnt1 Wnt8b Zeb1
